Factor: SMC3 (structural maintenance of chromosomes 3)
Organism: Homo sapiens
Source: GTRD 20.06 (part 8 of 9)
Method: at least one ChIP-seq meta-cluster of the factor in the promoter, -1000 to +100 bp from the transcription start site

Bound genes, continued:
RASAL2, RASAL2-AS1, RASAL3, RASD1, RASD2, RASEF, RASGEF1A, RASGEF1B, RASGEF1C, RASGRF1, RASGRF2, RASGRP1, RASGRP2, RASGRP3, RASGRP4, RASIP1, RASL11A, RASL11B, RASSF1, RASSF1-AS1, RASSF10, RASSF2, RASSF3, RASSF3-AS1, RASSF4,
RASSF5, RASSF6, RASSF7, RASSF8, RASSF8-AS1, RASSF9, RAVER1, RAVER2, RAX, RB1, RB1-DT, RB1CC1, RBAK, RBAK-RBAKDN, RBAKDN, RBBP4, RBBP5, RBBP6, RBBP7, RBBP8, RBBP9, RBCK1, RBFA, RBFOX2, RBFOX3,
RBIS, RBKS, RBL1, RBL2, RBM10, RBM11, RBM11P1, RBM12, RBM12B, RBM12B-DT, RBM14, RBM14-RBM4, RBM15, RBM15-AS1, RBM15B, RBM17, RBM18, RBM19, RBM20, RBM22, RBM22P12, RBM22P4, RBM23, RBM24, RBM25,
RBM26, RBM26-AS1, RBM27, RBM27-POU4F3, RBM28, RBM3, RBM33, RBM33-DT, RBM34, RBM38, RBM39, RBM4, RBM41, RBM42, RBM43, RBM44, RBM45, RBM47, RBM48, RBM4B, RBM5, RBM6, RBM7, RBM8A, RBMS1,
RBMS2, RBMS3, RBMS3-AS2, RBMS3-AS3, RBMX, RBMX2, RBMXL1, RBMXL2, RBP1, RBP7, RBPJ, RBPJL, RBPMS, RBPMS-AS1, RBPMS2, RBSN, RBX1, RC3H1, RC3H1-DT, RC3H2, RCAN1, RCAN2, RCAN2-DT, RCBTB1, RCBTB2,
RCC1, RCC1L, RCC2, RCC2-AS1, RCCD1, RCE1, RCHY1, RCL1, RCN1, RCN2, RCN3, RCOR1, RCOR3, RCSD1, RCVRN, RD3, RDH10, RDH10-AS1, RDH11, RDH13, RDH14, RDH5, RDM1P5, RDUR, RDX,
RDXP3, REC8, RECK, RECQL, RECQL4, RECQL5, REDIC1, REEP2, REEP3, REEP4, REEP5, REEP6, REG4, REL, REL-DT, RELA, RELB, RELCH, RELL1, RELL2, RELN, RELT, RENBP, REPIN1, REPS1,
REPS2, RER1, RERE, RERG, RERG-AS1, RERGL, RESF1, REST, RET, RETREG1, RETREG1-AS1, RETREG2, RETREG3, RETSAT, REV1, REV3L, REX1BD, REXO1, REXO2, REXO4, REXO5, RF02164, RFC1, RFC2, RFC3,
RFC4, RFC5, RFESD, RFFL, RFK, RFKP3, RFNG, RFPL2, RFT1, RFTN1, RFWD3, RFX1, RFX2, RFX2-AS1, RFX3, RFX4, RFX5, RFX5-AS1, RFX7, RFX8, RFXANK, RFXAP, RGL1, RGL2, RGL3,
RGMA, RGMB, RGMB-AS1, RGP1, RGPD2, RGPD8, RGR, RGS10, RGS12, RGS14, RGS16, RGS17, RGS18, RGS19, RGS2, RGS20, RGS22, RGS3, RGS4, RGS5, RGS6, RGS7, RGS8, RGS9, RGS9BP,
RHBDD1, RHBDD2, RHBDD3, RHBDF1, RHBDF2, RHBDL1, RHBDL2, RHBDL3, RHCE, RHEB, RHEBL1, RHEX, RHNO1, RHOA, RHOB, RHOBTB1, RHOBTB2, RHOBTB2-AS1, RHOBTB3, RHOC, RHOD, RHOF, RHOG, RHOJ, RHOQ,
RHOT1, RHOT2, RHOU, RHOV, RHPN1, RHPN1-AS1, RIBC1, RIBC2, RIC1, RIC3-DT, RIC8A, RIC8B, RICTOR, RIDA, RIF1, RIGI, RIIAD1, RILP, RILPL1, RILPL2, RIMBP2, RIMKLA, RIMKLB, RIMOC1, RIMS1,
RIMS2, RIMS3, RIMS4, RIN1, RIN2, RIN3, RING1, RINL, RINT1, RIOK1, RIOK2, RIOK3, RIOX1, RIOX2, RIPK1, RIPK2, RIPK4, RIPOR1, RIPOR2, RIPOR3, RIT1, RITA1, RLF, RLIG1, RLIM,
RMC1, RMDN1, RMDN2, RMDN3, RMI1, RMI2, RMND1, RMND5A, RMND5B, RMP24, RMP64, RMRP, RMST, RN7SK, RN7SKP11, RN7SKP114, RN7SKP12, RN7SKP125, RN7SKP132, RN7SKP134, RN7SKP143, RN7SKP15, RN7SKP152, RN7SKP171, RN7SKP175,
RN7SKP192, RN7SKP193, RN7SKP223, RN7SKP226, RN7SKP241, RN7SKP260, RN7SKP276, RN7SKP285, RN7SKP297, RN7SKP37, RN7SKP50, RN7SKP52, RN7SKP60, RN7SKP64, RN7SKP8, RN7SKP92, RN7SL1, RN7SL108P, RN7SL110P, RN7SL141P, RN7SL153P, RN7SL160P, RN7SL165P, RN7SL172P, RN7SL178P,
RN7SL181P, RN7SL182P, RN7SL198P, RN7SL2, RN7SL209P, RN7SL214P, RN7SL220P, RN7SL223P, RN7SL239P, RN7SL241P, RN7SL258P, RN7SL25P, RN7SL283P, RN7SL299P, RN7SL3, RN7SL30P, RN7SL346P, RN7SL353P, RN7SL359P, RN7SL363P, RN7SL36P, RN7SL371P, RN7SL377P, RN7SL37P, RN7SL380P,
RN7SL382P, RN7SL418P, RN7SL41P, RN7SL429P, RN7SL444P, RN7SL446P, RN7SL454P, RN7SL45P, RN7SL473P, RN7SL477P, RN7SL496P, RN7SL499P, RN7SL4P, RN7SL502P, RN7SL507P, RN7SL51P, RN7SL521P, RN7SL525P, RN7SL535P, RN7SL536P, RN7SL541P, RN7SL542P, RN7SL546P, RN7SL549P, RN7SL555P,
RN7SL564P, RN7SL570P, RN7SL600P, RN7SL605P, RN7SL616P, RN7SL645P, RN7SL648P, RN7SL653P, RN7SL688P, RN7SL68P, RN7SL698P, RN7SL700P, RN7SL704P, RN7SL719P, RN7SL735P, RN7SL736P, RN7SL738P, RN7SL757P, RN7SL762P, RN7SL76P, RN7SL771P, RN7SL774P, RN7SL784P, RN7SL789P, RN7SL78P,
RN7SL809P, RN7SL812P, RN7SL815P, RN7SL817P, RN7SL820P, RN7SL823P, RN7SL824P, RN7SL825P, RN7SL82P, RN7SL832P, RN7SL854P, RN7SL862P, RNA5S12, RNA5S17, RNA5SP124, RNA5SP135, RNA5SP139, RNA5SP146, RNA5SP155, RNA5SP158, RNA5SP179, RNA5SP18, RNA5SP180, RNA5SP195, RNA5SP20,
RNA5SP21, RNA5SP211, RNA5SP220, RNA5SP221, RNA5SP222, RNA5SP237, RNA5SP240, RNA5SP243, RNA5SP244, RNA5SP273, RNA5SP275, RNA5SP278, RNA5SP280, RNA5SP283, RNA5SP288, RNA5SP294, RNA5SP298, RNA5SP304, RNA5SP323, RNA5SP324, RNA5SP331, RNA5SP334, RNA5SP34, RNA5SP340, RNA5SP347,
RNA5SP351, RNA5SP359, RNA5SP364, RNA5SP395, RNA5SP40, RNA5SP410, RNA5SP429, RNA5SP435, RNA5SP442, RNA5SP443, RNA5SP452, RNA5SP456, RNA5SP46, RNA5SP47, RNA5SP477, RNA5SP478, RNA5SP481, RNA5SP487, RNA5SP490, RNA5SP492, RNA5SP493, RNA5SP502, RNA5SP51, RNA5SP535, RNA5SP54,
RNA5SP60, RNA5SP88, RNA5SP89, RNA5SP91, RNA5SP95, RNA5SP96, RNASE10, RNASE11, RNASE4, RNASE6, RNASE8, RNASEH1, RNASEH1-DT, RNASEH2A, RNASEH2B, RNASEH2C, RNASEK, RNASEK-C17orf49, RNASEL, RNASET2, RND1, RND2, RND3, RNF10, RNF103,
RNF103-CHMP3, RNF11, RNF111, RNF112, RNF113A, RNF114, RNF115, RNF121, RNF123, RNF126, RNF13, RNF130, RNF135, RNF138, RNF138P2, RNF139, RNF139-DT, RNF14, RNF141, RNF144A, RNF144B, RNF145, RNF146, RNF149, RNF150,
RNF152, RNF157, RNF157-AS1, RNF166, RNF167, RNF168, RNF169, RNF170, RNF175, RNF180, RNF181, RNF185, RNF187, RNF19A, RNF19B, RNF2, RNF20, RNF207, RNF212, RNF212B, RNF213, RNF213-AS1, RNF214, RNF215, RNF216,
RNF216-IT1, RNF216P1, RNF217, RNF217-AS1, RNF220, RNF222, RNF224, RNF225, RNF227, RNF24, RNF25, RNF31, RNF32, RNF32-DT, RNF34, RNF38, RNF39, RNF4, RNF40, RNF41, RNF43, RNF44, RNF5, RNF6, RNF7,
RNF8, RNFT1, RNFT1-DT, RNFT2, RNGTT, RNH1, RNLS, RNMT, RNPC3, RNPC3-DT, RNPEP, RNPEPL1, RNPS1, RNU1-103P, RNU1-108P, RNU1-125P, RNU1-150P, RNU1-2, RNU1-38P, RNU1-5P, RNU1-63P, RNU1-6P, RNU1-74P, RNU1-8P, RNU11,
RNU11-3P, RNU12, RNU2-14P, RNU2-17P, RNU2-2, RNU2-37P, RNU2-49P, RNU2-63P, RNU2-6P, RNU2-71P, RNU4-15P, RNU4-2, RNU4-37P, RNU4-40P, RNU4-41P, RNU4-47P, RNU4-49P, RNU4-59P, RNU4-60P, RNU4-63P, RNU4-71P, RNU4-73P, RNU4-77P, RNU4ATAC, RNU4ATAC16P,
RNU4ATAC18P, RNU4ATAC2P, RNU4ATAC4P, RNU5A-1, RNU5A-8P, RNU5B-1, RNU5D-1, RNU5E-1, RNU5E-4P, RNU5E-6P, RNU5F-1, RNU5F-4P, RNU5F-7P, RNU6-1, RNU6-1003P, RNU6-1011P, RNU6-103P, RNU6-1057P, RNU6-1067P, RNU6-1069P, RNU6-1072P, RNU6-1079P, RNU6-107P, RNU6-1102P, RNU6-1106P,
RNU6-1116P, RNU6-1145P, RNU6-1147P, RNU6-1160P, RNU6-1167P, RNU6-1176P, RNU6-1177P, RNU6-117P, RNU6-118P, RNU6-1190P, RNU6-1209P, RNU6-1216P, RNU6-1220P, RNU6-1227P, RNU6-1231P, RNU6-1236P, RNU6-1248P, RNU6-1254P, RNU6-1260P, RNU6-1265P, RNU6-1267P, RNU6-126P, RNU6-1272P, RNU6-1276P, RNU6-1299P,
RNU6-12P, RNU6-1306P, RNU6-1309P, RNU6-1313P, RNU6-1322P, RNU6-1324P, RNU6-1327P, RNU6-1336P, RNU6-1337P, RNU6-1340P, RNU6-143P, RNU6-148P, RNU6-15P, RNU6-178P, RNU6-188P, RNU6-189P, RNU6-2, RNU6-205P, RNU6-237P, RNU6-244P, RNU6-247P, RNU6-254P, RNU6-264P, RNU6-269P, RNU6-287P,
RNU6-288P, RNU6-304P, RNU6-306P, RNU6-313P, RNU6-315P, RNU6-316P, RNU6-31P, RNU6-323P, RNU6-337P, RNU6-369P, RNU6-374P, RNU6-387P, RNU6-398P, RNU6-406P, RNU6-409P, RNU6-411P, RNU6-417P, RNU6-418P, RNU6-430P, RNU6-433P, RNU6-506P, RNU6-531P, RNU6-550P, RNU6-554P, RNU6-559P,
RNU6-560P, RNU6-563P, RNU6-564P, RNU6-565P, RNU6-566P, RNU6-601P, RNU6-626P, RNU6-643P, RNU6-670P, RNU6-678P, RNU6-694P, RNU6-699P, RNU6-7, RNU6-709P, RNU6-728P, RNU6-738P, RNU6-743P, RNU6-771P, RNU6-798P, RNU6-79P, RNU6-8, RNU6-800P, RNU6-80P, RNU6-821P, RNU6-826P,
RNU6-841P, RNU6-87P, RNU6-881P, RNU6-883P, RNU6-895P, RNU6-899P, RNU6-9, RNU6-917P, RNU6-919P, RNU6-925P, RNU6-927P, RNU6-92P, RNU6-939P, RNU6-947P, RNU6-951P, RNU6-952P, RNU6-957P, RNU6-982P, RNU6-993P, RNU6-997P, RNU6ATAC, RNU6ATAC11P, RNU6ATAC19P, RNU6ATAC24P, RNU6ATAC32P,
RNU6ATAC39P, RNU6ATAC42P, RNU7-1, RNU7-113P, RNU7-124P, RNU7-137P, RNU7-140P, RNU7-143P, RNU7-183P, RNU7-194P, RNU7-195P, RNU7-25P, RNU7-26P, RNU7-27P, RNU7-47P, RNU7-50P, RNU7-6P, RNU7-75P, RNU7-79P, RNU7-81P, RNU7-88P, RNU7-90P, RNU7-95P, RNVU1-14, RNVU1-15,
RNVU1-19, RNVU1-2, RNVU1-21, RNVU1-22, RNVU1-26, RNVU1-27, RNVU1-28, RNVU1-2A, RNVU1-3, RNVU1-31, RNVU1-32, RNVU1-34, RNVU1-4, RNVU1-6, RNVU1-7, RNY1, RNY1P11, RNY1P2, RNY3, RNY3P11, RNY4, RNY4P10, RNY4P24, RNY4P27, RNY4P9,
RO60, ROBO1, ROBO2, ROBO3, ROBO4, ROCK1, ROCK1P1, ROCK2, ROGDI, ROM1, ROMO1, ROPN1L, ROR1, ROR1-AS1, ROR2, RORA, RORA-AS1, RORB, RORC, ROS1, RP1, RP2, RP9, RP9P, RPA1,
RPA2, RPA3, RPAIN, RPAP1, RPAP2, RPAP3, RPE, RPF1, RPF2, RPF2P1, RPGR, RPGRIP1, RPGRIP1L, RPH3A, RPH3AL, RPIA, RPL10, RPL10A, RPL10AP13, RPL10AP4, RPL10L, RPL10P15, RPL10P7, RPL10P8, RPL11,
RPL12, RPL13, RPL13A, RPL13AP19, RPL13AP20, RPL13AP21, RPL13AP22, RPL13AP27, RPL13P2, RPL13P5, RPL14, RPL14P6, RPL15, RPL17, RPL17-C18orf32, RPL17P30, RPL17P31, RPL17P35, RPL17P38, RPL17P41, RPL18, RPL18A, RPL18AP2, RPL19, RPL19P14,
RPL21, RPL21P1, RPL21P122, RPL21P16, RPL21P18, RPL21P2, RPL21P25, RPL21P54, RPL21P69, RPL21P7, RPL21P98, RPL21P99, RPL22, RPL22L1, RPL23, RPL23A, RPL23AP20, RPL23AP21, RPL23AP48, RPL23AP5, RPL23AP51, RPL23AP57, RPL23AP66, RPL23AP7, RPL23AP77,
RPL23AP79, RPL23AP8, RPL23AP82, RPL23AP85, RPL23AP92, RPL24, RPL26, RPL26L1, RPL26L1-AS1, RPL26P20, RPL26P28, RPL26P29, RPL27, RPL27A, RPL27P10, RPL27P3, RPL28, RPL29, RPL29P1, RPL29P34, RPL3, RPL30, RPL30P1, RPL30P12, RPL30P9,
RPL31, RPL31P18, RPL31P24, RPL31P43, RPL31P46, RPL31P50, RPL31P6, RPL31P62, RPL31P63, RPL32, RPL32P22, RPL32P24, RPL32P25, RPL32P27, RPL32P3, RPL32P30, RPL32P4, RPL34, RPL34-DT, RPL34P18, RPL35, RPL35A, RPL35AP17, RPL35P5, RPL35P6,
RPL36, RPL36A, RPL36A-HNRNPH2, RPL36AL, RPL36AP11, RPL36AP45, RPL37, RPL37A, RPL37A-DT, RPL37AP4, RPL37AP9, RPL37P19, RPL38, RPL39, RPL39L, RPL39P28, RPL3L, RPL3P9, RPL4, RPL41, RPL4P6, RPL5, RPL5P11, RPL5P13, RPL5P14,
RPL5P16, RPL5P24, RPL5P28, RPL5P33, RPL6, RPL6P17, RPL7, RPL7A, RPL7AP11, RPL7AP12, RPL7AP20, RPL7AP26, RPL7AP32, RPL7AP34, RPL7AP4, RPL7AP47, RPL7AP56, RPL7AP8, RPL7AP80, RPL7AP82, RPL7L1, RPL7L1P21, RPL7P17, RPL7P25, RPL7P29,
RPL7P3, RPL7P30, RPL7P4, RPL7P51, RPL7P60, RPL8, RPL8P3, RPL8P5, RPL9, RPL9P11, RPL9P14, RPL9P17, RPL9P19, RPL9P20, RPL9P24, RPL9P3, RPLP0, RPLP0P12, RPLP0P2, RPLP1, RPLP1P13, RPLP2, RPLP2P4, RPN1, RPN2,
RPP14, RPP21, RPP25L, RPP30, RPP38, RPP38-DT, RPP40, RPPH1, RPRD1A, RPRD1B, RPRD2, RPRM, RPRML, RPS10, RPS10-NUDT3, RPS10P30, RPS10P31, RPS11, RPS12, RPS12P12, RPS12P25, RPS13, RPS13P1, RPS13P8, RPS14,
RPS15, RPS15A, RPS15AP11, RPS15AP29, RPS15AP31, RPS16, RPS16P8, RPS17, RPS17P6, RPS18, RPS18P1, RPS18P10, RPS18P3, RPS18P7, RPS19, RPS19BP1, RPS2, RPS20, RPS20P15, RPS20P28, RPS20P29, RPS20P9, RPS21, RPS21-DT, RPS23,
RPS23P1, RPS23P5, RPS24, RPS25, RPS26, RPS27, RPS27A, RPS27AP4, RPS27AP6, RPS27L, RPS27P30, RPS28, RPS29, RPS29P25, RPS2P15, RPS2P32, RPS2P37, RPS2P46, RPS2P47, RPS2P6, RPS3, RPS3A, RPS3AP7, RPS3P5, RPS3P6,
RPS4X, RPS4XP11, RPS4XP14, RPS4XP15, RPS4XP16, RPS4Y1, RPS4Y1P1, RPS5, RPS5P5, RPS6, RPS6KA1, RPS6KA2, RPS6KA2-IT1, RPS6KA3, RPS6KA4, RPS6KA5, RPS6KA6, RPS6KB1, RPS6KB2, RPS6KC1, RPS6KL1, RPS6P1, RPS6P17, RPS6P21, RPS7,
RPS7P1, RPS8, RPS9, RPSA, RPSAP17, RPSAP22, RPSAP31, RPSAP46, RPSAP52, RPSAP55, RPSAP65, RPSAP71, RPTOR, RPUSD1, RPUSD2, RPUSD3, RPUSD4, RRAD, RRAGA, RRAGB, RRAGC, RRAGC-DT, RRAGD, RRAS, RRAS2,
RRBP1, RREB1, RRM1, RRM2, RRM2B, RRN3, RRN3P1, RRP1, RRP12, RRP15, RRP1B, RRP36, RRP7A, RRP7BP, RRP8, RRP9, RRS1, RRS1-DT, RSAD1, RSAD2, RSBN1, RSBN1L, RSF1, RSKR, RSL1D1,
RSL24D1, RSPH1, RSPH1-DT, RSPH14, RSPH3, RSPH4A, RSPO2, RSPO3, RSPO4, RSPRY1, RSRC1, RSRC2, RSRP1, RSU1, RTBDN, RTBDN-AS1, RTCA, RTEL1, RTEL1-TNFRSF6B, RTF1, RTF2, RTKN, RTKN2, RTL1, RTL10,
RTL5, RTL6, RTL8A, RTL8B, RTL8C, RTL9, RTN1, RTN2, RTN3, RTN4, RTN4IP1, RTN4R, RTN4RL1, RTN4RL2, RTP3, RTRAF, RTTN, RUBCN, RUBCNL, RUFY1, RUFY2, RUFY3, RUFY4, RUMY1, RUMY2,
RUMY4, RUNDC1, RUNDC3A, RUNDC3B, RUNX1T1, RUNX2, RUNX3, RUSC1, RUSC1-AS1, RUSC2, RUSF1, RUSF1-DT, RUVBL1, RUVBL1-AS1, RUVBL2, RWDD1, RWDD2A, RWDD2B, RWDD3, RWDD3-DT, RWDD4, RXFP1, RXFP4, RXRA, RXRB,
RXRG, RXYLT1, RXYLT1-AS1, RYK, RYR1, RYR2, RYR3, S100A1, S100A10, S100A11, S100A12, S100A13, S100A14, S100A16, S100A2, S100A3, S100A4, S100A5, S100A6, S100A7P1, S100A8, S100A9, S100P, S100PBP, S100Z,
S1PR1, S1PR2, S1PR3, S1PR4, S1PR5, SAA1, SAAL1, SAC3D1, SACK1A, SACK1A-AS1, SACK1B, SACK1D, SACK1E, SACK1F, SACK1G, SACK1H, SACM1L, SACS, SAE1, SAFB, SAFB2, SAG, SAGE1, SALL1, SALL3,
SALL4, SALL4P1, SAMD10, SAMD11, SAMD12, SAMD13, SAMD14, SAMD15, SAMD3, SAMD4A, SAMD4B, SAMD5, SAMD7, SAMD8, SAMD9L, SAMHD1, SAMM50, SAMSN1, SAMTOR, SANBR, SAP130, SAP18, SAP18P1, SAP25, SAP30,
SAP30-DT, SAP30BP, SAP30BP-AS1, SAP30L, SAP30L-AS1, SAPCD1, SAPCD2, SAPCD2P2, SAR1A, SAR1B, SARAF, SARDH, SARM1, SARNP, SARS1, SARS2, SART1, SART3, SASH1, SASH3, SASS6, SAT1, SAT1-DT, SAT2, SATB1,
SATB2, SATB2-AS1, SATL1, SAV1, SAXO1, SAXO2, SAXO3, SAXO4, SAXO5, SAXO6, SAYSD1, SBDS, SBDSP1, SBF1, SBF2, SBF2-AS1, SBK1, SBK2, SBNO1, SBNO2, SBSN, SC5D, SCAANT1, SCAF1, SCAF11,
SCAF4, SCAF8, SCAI, SCAMP1, SCAMP1-AS1, SCAMP2, SCAMP3, SCAMP4, SCAMP5, SCAND1, SCAND3, SCAND3-AS1, SCAP, SCAPER, SCARA3, SCARA5, SCARB1, SCARB2, SCARF1, SCARF2, SCARNA11, SCARNA12, SCARNA13, SCARNA16, SCARNA17,
SCARNA2, SCARNA20, SCARNA3, SCARNA5, SCART1, SCAT1, SCAT2, SCAT8, SCCPDH, SCD, SCEL, SCFD1, SCFD2, SCG2, SCG3, SCG5, SCGB1A1, SCGB1C1, SCGB1C2, SCGB1D2, SCGB2A1, SCGB2A2, SCGB3A1, SCHIP1, SCIRT,
SCLT1, SCLY, SCMH1, SCMH1-DT, SCML1, SCML2, SCML4, SCN1A, SCN1B, SCN2A, SCN3A, SCN3B, SCN4A, SCN4B, SCN5A, SCN8A, SCN9A, SCNN1A, SCNN1B, SCNN1G, SCO1, SCO2, SCOC, SCP2, SCPEP1,
SCRIB, SCRN1, SCRN2, SCRN3, SCRT1, SCTR, SCTR-AS1, SCUBE1, SCUBE1-AS1, SCUBE2, SCUBE3, SCYL1, SCYL2, SCYL3, SDAD1, SDAD1P1, SDC1, SDC2, SDC3, SDC4, SDCBP, SDCBP2, SDCBP2-AS1, SDCCAG8, SDE2,
SDF2, SDF2L1, SDF4, SDHA, SDHAF1, SDHAF2, SDHAF3, SDHAF4, SDHAP1, SDHAP2, SDHAP3, SDHAP4, SDHB, SDHC, SDHD, SDK1, SDK1-AS1, SDK2, SDR16C5, SDR39U1, SDR42E1P5, SDS, SDSL, SEC11A, SEC11C,
SEC13, SEC14L1, SEC14L2, SEC14L4, SEC14L5, SEC14L6, SEC16A, SEC1P, SEC22A, SEC22B, SEC22C, SEC23A, SEC23A-AS1, SEC23B, SEC23IP, SEC24A, SEC24B, SEC24B-AS1, SEC24C, SEC24D, SEC31A, SEC31B, SEC61A1, SEC61A2, SEC61B,
SEC61G, SEC61G-DT, SEC62, SEC63, SECISBP2, SECISBP2L, SECTM1, SEH1L, SEL1L, SEL1L2, SEL1L3, SELENBP1, SELENOF, SELENOH, SELENOI, SELENOK, SELENOM, SELENON, SELENOO, SELENOOLP, SELENOP, SELENOS, SELENOT, SELENOV, SELENOW,
SELL, SELPLG, SEM1, SEMA3A, SEMA3B, SEMA3C, SEMA3D, SEMA3E, SEMA3F, SEMA3F-AS1, SEMA3G, SEMA4A, SEMA4B, SEMA4C, SEMA4D, SEMA4F, SEMA4G, SEMA5A, SEMA5B, SEMA6A, SEMA6A-AS1, SEMA6A-AS2, SEMA6B, SEMA6C, SEMA6D,
SEMA7A, SEMG1, SENCR, SENP1, SENP3, SENP5, SENP6, SENP7, SENP8, SEPHS1, SEPHS2, SEPSECS, SEPTIN1, SEPTIN10, SEPTIN11, SEPTIN2, SEPTIN4, SEPTIN4-AS1, SEPTIN5, SEPTIN6, SEPTIN7, SEPTIN7-DT, SEPTIN7P1, SEPTIN7P12, SEPTIN7P13,
SEPTIN7P2, SEPTIN7P3, SEPTIN7P9, SEPTIN8, SEPTIN9, SEPTIN9-DT, SERAC1, SERBP1, SERF2, SERGEF, SERHL2, SERINC1, SERINC2, SERINC3, SERINC4, SERINC5, SERP1, SERPINA1, SERPINA11, SERPINA2, SERPINA7, SERPINB1, SERPINB11, SERPINB2, SERPINB5,
SERPINB6, SERPINB8, SERPINB9, SERPINE1, SERPINE2, SERPINF1, SERPINF2, SERPINH1, SERPINI1, SERTAD1, SERTAD2, SERTAD3, SERTAD3-AS1, SERTAD4, SESN1, SESN2, SESN3, SET, SETBP1, SETBP1-DT, SETD1A, SETD1B, SETD2, SETD3, SETD4,
SETD5, SETD6, SETD9, SETDB1, SETDB2, SETMAR, SETX, SEZ6, SEZ6L, SEZ6L2, SF1, SF3A1, SF3A2, SF3A3, SF3B1, SF3B2, SF3B3, SF3B4, SF3B4P1, SF3B5, SF3B6, SFI1, SFMBT1, SFMBT2, SFN,
SFPQ, SFR1, SFRP2, SFRP4, SFSWAP, SFT2D1, SFT2D2, SFT2D3, SFTA2, SFTPC, SFTPD, SFXN1, SFXN2, SFXN3, SFXN4, SFXN5, SGCB, SGCD, SGCE, SGCZ, SGIP1, SGK1, SGK2, SGK3, SGMS1,
SGMS2, SGO1, SGO2, SGPL1, SGPP1, SGPP2, SGSH, SGSM1, SGSM2, SGSM3, SGTA, SGTB, SH2B1, SH2B2, SH2B3, SH2D2A, SH2D3A, SH2D3C, SH2D4A, SH2D5, SH2D6, SH2D7, SH3BGR, SH3BGRL, SH3BGRL3,
SH3BP1, SH3BP2, SH3BP4, SH3BP5, SH3BP5-AS1, SH3BP5L, SH3D19, SH3GL1, SH3GL2, SH3GL3, SH3GLB1, SH3GLB2, SH3KBP1, SH3PXD2A, SH3PXD2B, SH3RF1, SH3RF2, SH3RF3, SH3TC1, SH3TC2-DT, SH3YL1, SHANK1, SHANK2, SHARPIN, SHB,
SHBG, SHC1, SHC3, SHC4, SHCBP1, SHF, SHFL, SHH, SHISA2, SHISA4, SHISA5, SHISA6, SHISA7, SHISA9, SHISAL2A, SHISAL2B, SHKBP1, SHLD1, SHLD2, SHLD3, SHMT1, SHMT2, SHOC1, SHOC2, SHOX2,
SHPK, SHPRH, SHQ1, SHROOM1, SHROOM2, SHROOM3, SHTN1, SIAE, SIAH1, SIAH2, SIDT1, SIDT2, SIGIRR, SIGLEC10, SIGLEC12, SIGLEC14, SIGLEC15, SIGLEC5, SIGLEC6, SIGLEC7, SIGLEC9, SIGLECL1, SIGMAR1, SIK2, SIK3,
SIKE1, SIL1, SIM2, SIMC1, SIN3A, SIN3B, SINHCAF, SIPA1, SIPA1L1, SIPA1L1-AS1, SIPA1L2, SIPA1L3, SIRAL1, SIRAL2, SIRLNT, SIRPA, SIRPB1, SIRPB2, SIRPD, SIRT1, SIRT2, SIRT3, SIRT4, SIRT5, SIRT6,
SIRT7, SIT1, SIVA1, SIX2, SIX4, SIX5, SKA1, SKA2, SKA3, SKAP2, SKI, SKIC2, SKIC3, SKIC8, SKIDA1, SKIL, SKOR1, SKOR1-AS1, SKOR2, SKP1, SKP2, SLA, SLA2, SLAIN1, SLAIN2,
SLAMF1, SLAMF7, SLAMF8, SLBP, SLC10A3, SLC10A4, SLC10A7, SLC11A1, SLC11A2, SLC12A1, SLC12A2, SLC12A2-DT, SLC12A4, SLC12A5, SLC12A5-AS1, SLC12A6, SLC12A7, SLC12A8, SLC12A9, SLC12A9-AS1, SLC13A2, SLC13A3, SLC13A5, SLC14A1, SLC14A2,
SLC15A3, SLC15A4, SLC16A1, SLC16A13, SLC16A14, SLC16A2, SLC16A3, SLC16A5, SLC16A6, SLC16A7, SLC16A8, SLC16A9, SLC17A1, SLC17A3, SLC17A5, SLC17A6, SLC17A7, SLC17A8, SLC18A1, SLC18B1, SLC19A1, SLC19A2, SLC1A1, SLC1A2, SLC1A2-AS2,
SLC1A3, SLC1A3-AS1, SLC1A4, SLC1A5, SLC1A7, SLC20A1, SLC20A2, SLC22A11, SLC22A14, SLC22A15, SLC22A16, SLC22A17, SLC22A2, SLC22A23, SLC22A3, SLC22A31, SLC22A4, SLC22A5, SLC23A1, SLC23A2, SLC24A1, SLC24A3, SLC24A4, SLC25A1, SLC25A10,
SLC25A11, SLC25A12, SLC25A13, SLC25A14, SLC25A15, SLC25A16, SLC25A17, SLC25A18, SLC25A19, SLC25A20, SLC25A21, SLC25A22, SLC25A23, SLC25A24, SLC25A25, SLC25A26, SLC25A27, SLC25A28, SLC25A29, SLC25A3, SLC25A30, SLC25A32, SLC25A33, SLC25A35, SLC25A36,
SLC25A37, SLC25A38, SLC25A39, SLC25A39P2, SLC25A4, SLC25A40, SLC25A42, SLC25A43, SLC25A44, SLC25A45, SLC25A46, SLC25A48, SLC25A48-AS1, SLC25A5, SLC25A5-AS1, SLC25A51, SLC25A53, SLC25A6, SLC26A11, SLC26A2, SLC26A6, SLC26A9, SLC27A1, SLC27A2, SLC27A3,
SLC27A4, SLC27A5, SLC27A6, SLC28A1, SLC28A2-AS1, SLC29A1, SLC29A2, SLC29A3, SLC2A1, SLC2A1-DT, SLC2A10, SLC2A11, SLC2A13, SLC2A14, SLC2A2, SLC2A3, SLC2A4, SLC2A4RG, SLC2A6, SLC2A7, SLC2A8, SLC2A9, SLC30A1, SLC30A3, SLC30A4,
SLC30A5, SLC30A6, SLC30A6-DT, SLC30A7, SLC30A9, SLC31A1, SLC31A2, SLC33A1, SLC33A2, SLC34A1, SLC35A1, SLC35A2, SLC35A3, SLC35A4, SLC35A5, SLC35B1, SLC35B2, SLC35B3, SLC35B4, SLC35C1, SLC35D1, SLC35D2, SLC35E1, SLC35E2B, SLC35E3,
SLC35E4, SLC35F1, SLC35F2, SLC35F3, SLC35F4, SLC35F5, SLC35F6, SLC35G1, SLC35G2, SLC35H1, SLC36A1, SLC36A3, SLC36A4, SLC37A1, SLC37A2, SLC37A3, SLC37A4, SLC38A1, SLC38A10, SLC38A12, SLC38A2, SLC38A2-AS1, SLC38A4, SLC38A4-AS1, SLC38A5,
SLC38A6, SLC38A7, SLC38A8, SLC38A9, SLC39A1, SLC39A10, SLC39A11, SLC39A12-AS1, SLC39A13, SLC39A13-AS1, SLC39A14, SLC39A3, SLC39A4, SLC39A6, SLC39A7, SLC39A8, SLC39A9, SLC3A2, SLC40A1, SLC41A1, SLC41A2, SLC41A3, SLC41A3-AS1, SLC43A1, SLC43A2,
SLC43A3, SLC44A1, SLC44A2, SLC44A3, SLC44A3-AS1, SLC44A4, SLC45A4, SLC46A1, SLC46A3, SLC47A1, SLC47A2, SLC48A1, SLC49A3, SLC49A4, SLC4A1, SLC4A10, SLC4A11, SLC4A1AP, SLC4A2, SLC4A3, SLC4A4, SLC4A5, SLC4A7, SLC4A8, SLC4A8-AS1,
SLC50A1, SLC51A, SLC51B, SLC52A2, SLC52A3, SLC5A10, SLC5A11, SLC5A2, SLC5A3, SLC5A5, SLC5A6, SLC5A9, SLC60A1, SLC60A2, SLC60A2-DT, SLC61A1, SLC66A1, SLC66A1LP, SLC66A2, SLC66A3, SLC67A1, SLC67A1-AS, SLC67A2, SLC68A1, SLC6A1,
SLC6A12, SLC6A12-AS1, SLC6A13, SLC6A15, SLC6A19, SLC6A2, SLC6A3, SLC6A4, SLC6A6, SLC6A8, SLC6A9, SLC71A1, SLC71A2, SLC71A3P, SLC75A1, SLC7A1, SLC7A10, SLC7A11, SLC7A13, SLC7A14, SLC7A2, SLC7A2-IT1, SLC7A4, SLC7A5, SLC7A5-AS1,
SLC7A5P1, SLC7A6, SLC7A6OS, SLC7A7, SLC7A8, SLC8A1, SLC8A2, SLC8A3, SLC8B1, SLC9A1, SLC9A2, SLC9A3-OT1, SLC9A4, SLC9A5, SLC9A6, SLC9A7, SLC9A8, SLC9A9, SLC9B1, SLC9B2, SLC9C1, SLC9C2, SLC9D1, SLCO2B1, SLCO3A1,
SLCO4A1, SLCO4A1-AS1, SLCO5A1, SLCO6A1, SLEAR, SLF1, SLF2, SLFN11, SLFN12, SLFN12L, SLFN13, SLFN5, SLFNL1, SLIRP, SLIRP-OT1, SLIT1, SLIT2, SLIT3, SLITRK1, SLITRK3, SLITRK4, SLITRK5, SLITRK6, SLK, SLMAP,
SLPI, SLTM, SLU7, SLX4, SLX4IP, SLX9, SMAD1, SMAD2, SMAD3, SMAD3-AS1, SMAD4, SMAD5, SMAD6, SMAD7, SMAGP, SMAP1, SMAP2, SMARCA1, SMARCA2, SMARCA4, SMARCA5, SMARCAD1, SMARCAD1-DT, SMARCAL1, SMARCB1,
SMARCC1, SMARCC2, SMARCD1, SMARCD2, SMARCD3, SMARCE1, SMASR, SMC1A, SMC1B, SMC2, SMC3, SMC4, SMC5, SMC6, SMCHD1, SMCO4, SMCP, SMCR8, SMDT1, SMG1, SMG1P1, SMG1P3, SMG1P5, SMG5, SMG6,
SMG7, SMG7-AS1, SMG8, SMG9, SMIM10, SMIM10L1, SMIM10L2A, SMIM10L2B, SMIM12, SMIM13, SMIM14, SMIM14-DT, SMIM15, SMIM19, SMIM2-AS1, SMIM20, SMIM26, SMIM29, SMIM29-AS1, SMIM30, SMIM36, SMIM45, SMIM47, SMIM5, SMIM7,
SMKR1, SMNDC1, SMO, SMOC1, SMOX, SMPD1, SMPD2, SMPD3, SMPD4, SMPD4BP, SMPD4P2, SMPDL3A, SMPDL3B, SMPX, SMS, SMTN, SMTNL2, SMU1, SMUG1, SMUG1-AS1, SMURF1, SMURF2, SMYD2, SMYD3, SMYD4,
SMYD5, SNAI1, SNAI2, SNAI3, SNAI3-AS1, SNAP23, SNAP25, SNAP25-AS1, SNAP29, SNAP47, SNAP91, SNAPC1, SNAPC2, SNAPC3, SNAPC4, SNAPC5, SNAPIN, SNCA, SNCAIP, SNCAIP-AS3, SNCB, SNCG, SND1, SNF8, SNHG1,
SNHG10, SNHG11, SNHG12, SNHG15, SNHG16, SNHG17, SNHG19, SNHG20, SNHG21, SNHG25, SNHG26, SNHG28, SNHG29, SNHG3, SNHG31, SNHG32, SNHG33, SNHG4, SNHG5, SNHG7, SNHG8, SNIP1, SNN, SNORA13, SNORA14B,
SNORA16A, SNORA17A, SNORA17B, SNORA18, SNORA21, SNORA21B, SNORA22B, SNORA24, SNORA24B, SNORA25, SNORA26, SNORA31, SNORA32, SNORA33, SNORA37, SNORA3A, SNORA44, SNORA48, SNORA50C, SNORA52, SNORA57, SNORA5A, SNORA61, SNORA62, SNORA64,
SNORA67, SNORA70, SNORA70J, SNORA71D, SNORA71E, SNORA72, SNORA73A, SNORA73B, SNORA74, SNORA74C-1, SNORA74C-2, SNORA74D, SNORA78, SNORA7A, SNORA8, SNORA80A, SNORA80B, SNORA80E, SNORA9, SNORC, SNORD100, SNORD101, SNORD104, SNORD105, SNORD105B,
SNORD110, SNORD114-20, SNORD114-28, SNORD115-21, SNORD115-22, SNORD115-8, SNORD116-3, SNORD116-6, SNORD117, SNORD118, SNORD11B, SNORD127, SNORD12C, SNORD13, SNORD13P3, SNORD14B, SNORD14C, SNORD14D, SNORD15A, SNORD1A, SNORD1B, SNORD1C, SNORD2, SNORD23, SNORD25,
SNORD26, SNORD27, SNORD32A, SNORD33, SNORD34, SNORD35A, SNORD35B, SNORD36A, SNORD36C, SNORD38A, SNORD38B, SNORD3J, SNORD3P1, SNORD42A, SNORD42B, SNORD43, SNORD45A, SNORD45C, SNORD46, SNORD48, SNORD49A, SNORD4A, SNORD4B, SNORD5, SNORD50B,
SNORD52, SNORD54, SNORD55, SNORD58B, SNORD59A, SNORD60, SNORD61, SNORD72, SNORD73B, SNORD83A, SNORD83B, SNORD84, SNORD87, SNORD89, SNORD93, SNORD95, SNORD97, SNPH, SNRK, SNRNP200, SNRNP25, SNRNP27, SNRNP35, SNRNP40, SNRNP48,
SNRNP70, SNRPA, SNRPA1, SNRPA1-DT, SNRPB, SNRPB2, SNRPC, SNRPD1, SNRPD2, SNRPD3, SNRPE, SNRPF, SNRPF-DT, SNRPFP3, SNRPG, SNRPN, SNTA1, SNTB1, SNTB2, SNTG1, SNTG2, SNTG2-AS1, SNU13, SNUPN, SNURF,
SNW1, SNX1, SNX10, SNX10-AS1, SNX11, SNX12, SNX13, SNX14, SNX15, SNX16, SNX17, SNX18, SNX19, SNX2, SNX20, SNX21, SNX22, SNX24, SNX25, SNX25P1, SNX27, SNX29, SNX29P2, SNX3, SNX30,
SNX30-DT, SNX31, SNX32, SNX33, SNX4, SNX5, SNX6, SNX7, SNX8, SNX9, SOAT1, SOAT2, SOBP, SOCS1, SOCS2, SOCS2-AS1, SOCS3, SOCS3-DT, SOCS4, SOCS5, SOCS5P5, SOCS6, SOCS7, SOD1, SOD2,
SOHLH2, SON, SORBS1, SORBS2, SORBS3, SORCS1, SORCS2, SORCS3, SORD, SORL1, SORT1, SOS1, SOS2, SOSTDC1, SOWAHA, SOWAHC, SOWAHD, SOX1, SOX11, SOX12, SOX13, SOX15, SOX18, SOX2, SOX2-OT,
SOX5, SOX6, SOX7-AS1, SOX9, SOX9-AS1, SP1, SP100, SP110, SP140, SP140L, SP2, SP3, SP4, SP5, SP7, SP9, SPA17, SPAAR, SPACA5, SPACA6, SPACA7, SPACA7BP, SPACA9, SPAG1, SPAG16,
SPAG17, SPAG4, SPAG5, SPAG6, SPAG7, SPAG8, SPAG9, SPANXB1, SPARC, SPART, SPART-AS1, SPAST, SPATA1, SPATA12, SPATA13, SPATA17, SPATA2, SPATA20, SPATA22, SPATA24, SPATA2L, SPATA3, SPATA3-AS1, SPATA31F3, SPATA32,
SPATA33, SPATA4, SPATA41, SPATA6, SPATA6L, SPATA7, SPATC1, SPATS2, SPATS2L, SPC24, SPC25, SPCS1, SPCS2, SPCS3, SPCS3-AS1, SPDEF, SPDL1, SPDYA, SPECC1, SPECC1-DT, SPECC1L, SPECC1L-ADORA2A, SPEF1, SPEF2, SPEG,
SPEN, SPEN-AS1, SPESP1, SPG11, SPG21, SPHK1, SPHK2, SPHKAP, SPI1, SPICE1, SPICP4, SPIDR, SPIN1, SPIN2B, SPIN3, SPIN4, SPINDOC, SPINK13, SPINK2, SPINK4, SPINK5, SPINT1, SPINT2, SPIRE1, SPIRE2,
SPMAP2L, SPMIP10, SPMIP4, SPMIP6, SPMIP8, SPNS1, SPNS2, SPO11, SPOCD1, SPOCK1, SPOCK2, SPOCK3, SPON1, SPON2, SPOP, SPOPL, SPOUT1, SPP1, SPPL2A, SPPL2B, SPPL3, SPR, SPRED1, SPRED2, SPRED3,
SPRING1, SPRR2A, SPRTN, SPRY1, SPRY2, SPRY3, SPRY4, SPRYD3, SPRYD4, SPRYD7, SPSB1, SPSB3, SPSB4, SPTA1, SPTAN1, SPTB, SPTBN1, SPTBN2, SPTBN4, SPTBN5, SPTLC1, SPTLC2, SPTLC3, SPTSSA, SPTSSB,
SPTY2D1, SPX, SQLE, SQLE-DT, SQOR, SQSTM1, SRA1, SRARP, SRBD1, SRC, SRCAP, SRCAP-AS1, SRCIN1, SRD5A1, SRD5A3, SRD5A3-AS1, SREBF1, SREBF2, SREK1, SREK1IP1, SRF, SRFBP1, SRGAP1, SRGAP2, SRGAP2B,
SRGAP2C, SRGAP3, SRGN, SRI, SRM, SRP14, SRP14-DT, SRP14P5, SRP19, SRP54, SRP68, SRP72, SRP72P1, SRP72P2, SRP9, SRPK1, SRPK2, SRPK2P1, SRPK3, SRPRA, SRPRB, SRPX2, SRR, SRRD, SRRM1,
SRRM2, SRRM2-AS1, SRRM3, SRRM5, SRRT, SRSF1, SRSF10, SRSF11, SRSF2, SRSF3, SRSF4, SRSF5, SRSF6, SRSF7, SRSF8, SRSF9, SRXN1, SS18, SS18L1, SS18L2, SSB, SSBP1, SSBP2, SSBP3, SSBP4,
SSC4D, SSC5D, SSH1, SSH2, SSH3, SSMEM1, SSNA1, SSPN, SSPN-AS1, SSPOP, SSR1, SSR1P2, SSR2, SSR3, SSR4, SSR4P1, SSRP1, SSTR1, SSTR4, SSTR5, SSTR5-AS1, SSU72, SSU72-AS1, SSUH2, SSX2IP,
SSX5, ST13, ST13P17, ST14, ST18, ST20, ST20-MTHFS, ST3GAL1, ST3GAL2, ST3GAL3, ST3GAL4, ST3GAL5, ST3GAL6, ST6GAL1, ST6GAL2, ST6GALNAC2, ST6GALNAC2P1, ST6GALNAC3, ST6GALNAC4, ST6GALNAC5, ST6GALNAC6, ST7-AS1, ST7-AS2, ST7-OT4, ST7L,
ST8SIA1, ST8SIA2, ST8SIA4, ST8SIA5, ST8SIA5-DT, ST8SIA6, STAB1, STAB2, STAC, STAG1, STAG1-DT, STAG2, STAG3, STAG3L3, STAG3L4, STAG3L5P, STAM, STAM-DT, STAM2, STAMBP, STAMBPL1, STAP2, STAR, STARD10, STARD13,
STARD13-AS, STARD3, STARD3NL, STARD4, STARD4-AS1, STARD5, STARD6, STARD7, STARD8, STARD9, STAT1, STAT2, STAT3, STAT4, STAT4-AS1, STAT5A, STAT5B, STAT6, STATH, STAU1, STAU2, STAU2-AS1, STBD1, STC1, STC2,
STEAP1, STEAP2, STEAP2-AS1, STEAP4, STEEP1, STIL, STIM1, STIM1-AS1, STIM2, STIM2-AS1, STIMATE, STIMATE-MUSTN1, STING1, STIP1, STK10, STK11, STK11IP, STK16, STK17A, STK17B, STK24, STK26, STK3, STK31, STK32A,
STK32B, STK32C, STK33, STK35, STK36, STK38, STK38L, STK4, STK4-DT, STK40, STKLD1, STMN1, STMN2, STMN3, STMND1, STMP1, STN1, STOM, STOML1, STOML2, STON1-GTF2A1L, STON2, STOX1, STOX2, STPG1
